Organism: Caenorhabditis elegans
Source: WormEnrichr library GO Molecular Function 2018
Set type: genes annotated to a Gene Ontology molecular function

Genes (21):
- aex-4 (t-SNARE protein aex-4)
- lgl-1 (Lethal giant larvae homologue 2 domain-containing protein)
- ric-4 (Synaptosomal-associated protein)
- snap-1 (Alpha-soluble NSF attachment protein;C2H2-type domain-containing protein)
- snap-29 (Soluble NSF attachment protein 29)
- snt-1 (C2 domain-containing protein;Synaptotagmin-1)
- snt-2 (Synaptotagmin 2)
- snt-3 (C2 domain-containing protein)
- snt-4 (C2 domain-containing protein)
- snt-5 (C2 domain-containing protein)
- snt-6 (C2 domain-containing protein)
- snt-7 (C2 domain-containing protein)
- tom-1 (Lethal giant larvae homologue 2 domain-containing protein;V-SNARE coiled-coil homology domain-containing protein)
- unc-13 (Phorbol ester/diacylglycerol-binding protein unc-13;Protein kinase C)
- unc-18 (Acetylcholine regulator unc-18)
- unc-76 (MitMem_reg domain-containing protein;UNC-76)
- vps-51 (Vacuolar protein sorting-associated protein 51 homolog)
- vps-52 (Vacuolar protein sorting-associated protein 52 homolog)
- vps-54 (Vacuolar protein sorting-associated protein 54)
- Y59A8B.25 (DUF727 domain-containing protein)
- Y59A8B.8 (Gamma-soluble NSF attachment protein)

Gene set: syntaxin binding (GO:0019905)
